Organism: Homo sapiens
Source: DisGeNET, all sources
Class: Anatomical Abnormality

Score 0.1 to 0.3 (6):
CTBP1, LETM1, WHCR, NSD2, CPLX1, FGFRL1

Score below 0.1, mostly text-mined (10):
ANXA1 ESR1 FCN2 GCHFR IL12A MNAT1 ENPP1 CDK5R1 CDCA5 UPK3B

Disease: Craniofacial asymmetry
UMLS: C4025320
